# MAPRE3-AS1

Organism: Homo sapiens
Source: Enrichr library lncHUB lncRNA Co-Expression
Set type: genes whose expression correlates most with the named gene across public RNA-seq samples
Resource: https://amp.pharm.mssm.edu/lnchub/

Genes (100):
ACTR3C ADAM20 ALMS1 ANKRD36 ANKRD36B ANKRD61 ASH1L BIRC6 BLTP1 BTBD18 C11orf65 CCDC144A CCDC7 CDR1 CLNK CUL5 DGKH DGKI DUX4 ELOA2 ELOA3BP ELOA3DP ERCC6L2 EXPH5 GCNT7
GDAP2 GJA9 GPR52 HAPSTR1 HMBOX1 INO80D INTS6 KIAA1328 KMT2C LCOR LIN7A MAN2A1 MARCHF1 MBD5 MINDY2 MOB1B N4BP2L2 NCR3LG1 NEBL NFAT5 NOTCH2NLA OCLM OR1B1 OR1L4 OR1L6
OR1L8 PBOV1 PHC3 PLCZ1 POU5F2 PPM1L PRSS48 RC3H1 RGPD5 RGPD6 RNF152 SHPRH SLC16A7 SLC9C1 SNX13 SPATA31G1 SPDYE1 SPDYE16 SPDYE5 SPMIP2 STPG2 SYT10 TAS2R13 TAS2R19 TAS2R3
TAS2R30 TAS2R31 TAS2R50 THSD7A TMEM161B TMPPE TNRC6B TYW5 UBN2 USF3 VPS13B YAF2 ZBED6 ZBTB20 ZDHHC23 ZNF236 ZNF417 ZNF460 ZNF493 ZNF587B ZNF717 ZNF782 ZNF808 ZNF852 ZNF91
